hsa-miR-545-5p
Homo sapiens, DIANA-TarBase v9

Targets supported by HITS-CLIP (16):
- BCL2 (BCL2 apoptosis regulator)
- CHD1 (chromodomain helicase DNA binding protein 1)
- DOCK4 (dedicator of cytokinesis 4)
- DYNC2H1 (dynein cytoplasmic 2 heavy chain 1)
- EAF1 (ELL associated factor 1)
- EIF4A1 (eukaryotic translation initiation factor 4A1)
- ETF1 (eukaryotic translation termination factor 1)
- ETV1 (ETS variant transcription factor 1)
- MAP1B (microtubule associated protein 1B)
- NSD3 (nuclear receptor binding SET domain protein 3)
- PAN3 (poly(A) specific ribonuclease subunit PAN3)
- PLXNA1 (plexin A1)
- PTP4A2 (protein tyrosine phosphatase 4A2)
- SAR1B (secretion associated Ras related GTPase 1B)
- TSPAN3 (tetraspanin 3)
- VPS45 (vacuolar protein sorting 45 homolog)

Targets supported by HITS-CLIP, PAR-CLIP (3):
CSDE1, IPO5, WSB1

Targets supported by PAR-CLIP (171):
ABT1, ADAM10, ADM, AFF4, AFTPH, AGGF1, AHNAK, AMMECR1L, ANKLE2, ANKRD12, ANLN, AP1G1, ARF4, ARHGAP11A, ARHGAP11B, ATG9A, BAX, BMP2, BRD2, BRD4, BTBD1, BTF3L4, BTG1, CCNT2, CCT5,
CDC25A, CDV3, CEMIP2, CHD3, CHD6, CLDN12, CPNE7, CREBRF, CRYZ, CSMD3, CTTNBP2NL, CYP1B1, DBNDD2, DGKH, DHX9, DLC1, DNAJA1, DUS1L, EIF5, EMG1, EYA3, FAM199X, FAM76B, FASTKD5, FAT2,
FBXO3, FHIP2A, FIGN, FOSL2, FOXJ3, FOXK1, FOXK2, FOXP2, G3BP2, GAB1, GATA6, GFRA1, GNA13, GPI, GTPBP10, HECTD1, HIPK3, HNRNPA0, HNRNPF, HNRNPUL1, HSP90AA1, IGFBP4, INSIG2, IP6K2, IRS2,
ISG20L2, JMJD1C, JMY, KLHL7, KRT80, LARP4, LATS2, LCLAT1, LEMD2, LMO4, LRP12, MAPK1, MBNL2, MCFD2, MKNK2, MORF4L2, MSH2, MYO10, NDEL1, NDUFA12, NFIA, NHSL3, NIP7, NOL3, NR2F2,
NUP107, PCDH7, PDE12, PDZD8, PELI2, PFAS, PLAGL2, PPIF, PPP2CA, PPP3CA, PRDM2, PRKD3, PRNP, PRRC2B, PURB, RASSF3, RBFOX2, REV3L, RIT1, RNF11, RNF111, RNF187, RNF38, SENP5, SEPTIN2,
SKI, SLC1A1, SLC1A5, SLC25A36, SLC29A2, SMAD1, SMAD2, SP4, SPRED1, SQLE, SRPRA, SRSF1, STAMBPL1, STC2, TBC1D12, TCIRG1, TEP1, TLK1, TM9SF3, TMCC1, TNRC6A, TPI1, TRAPPC14, TRIM2, TSC22D2,
TUBA1C, TUBG1, UBE4A, UBR7, UBXN2B, UGCG, URB2, USP39, USP9X, VPS26A, VPS39, WDR77, XPO1, YOD1, ZBTB34, ZFHX3, ZFP36L1, ZNF200, ZNF460, ZNF518A, ZNF800
